regulation of glomerular filtration
Homo sapiens, miEAA, miRPathDB GO Biological process mature

microRNAs (1):
- hsa-miR-20a-5p
